Organism: Homo sapiens
Source: Harmonizome dataset InterPro Predicted Protein Domain Annotations
Set type: protein domain
Association: protein-protein domain associations by sequence similarity to domain signatures
Measurement: association by computational motif search

Genes (14):
SYN1 CAD MCCC1 CPS1 ACACB RIMKLB GSS ACACA PCCA SYN3 SYN2 PC GART RIMKLA

Set: Pre-ATP-grasp domain
Link: https://www.ebi.ac.uk/interpro/entry/IPR016185
